Organism: Homo sapiens
Source: UniBind robust binding sites (part 2 of 6)
Method: ChIP-seq peaks with a well-placed motif match, within 1000 bases of a transcription start site; from most of the collection's experiments

Genes with a site, most supported first, continued:
FAR2, ERGIC2, TMTC1, IPO8, AC012673.1, CAPRIN2, LINC00941, AC010198.1, DDX11, DDX11-AS1, SINHCAF, DENND5B, ETFBKMT, AMN1, AMN1-AS1, RESF1, ENSG00000255760, BICD1, BICD1-AS1, FGD4, DNM1L, YARS2, AC087588.3, PKP2, ALG10,
ALG10B, CPNE8, ENSG00000257718, KIF21A, ABCD2, SLC2A13, LRRK2, LINC01779, CNTN1, GXYLT1, YAF2, PPHLN1, ZCRB1, PRICKLE1, PUS7L, IRAK4, TWF1, NELL2, PLEKHA8P1, ANO6, ENSG00000289229, ARID2, SCAF11, ENSG00000289046, SLC38A1,
SLC38A2, SLC38A4-AS1, SLC38A4, AMIGO2, RPAP3, ENSG00000257433, RAPGEF3, SLC48A1, HDAC7, VDR, AC121338.2, TMEM106C, ENSG00000279840, SENP1, PFKM, ASB8, ENSG00000269514, ZNF641, AC090115.1, KANSL2, CACNB3, RND1, FKBP11, ARF3, ENSG00000272822,
DDN, PRKAG1, KMT2D, RHEBL1, LMBR1L, TUBA1A, TROAP, C1QL4, DNAJC22, SPATS2, KCNH3, AC020612.4, MCRS1, FMNL3, TMBIM6, NCKAP5L, BCDIN3D-AS1, BCDIN3D, RACGAP1, SMARCD1, COX14, AC074032.1, CERS5, LIMA1, LARP4,
ATF1, TMT1A, ENSG00000289695, SLC11A2, CSRNP2, TFCP2, DAZAP2, SMAGP, FIGNL2-DT, FIGNL2, ACVRL1, ACVR1B, TAMALIN, NR4A1, ATG101, AC121757.1, KRT78, EIF4B, TNS2-AS1, SPRYD3, IGFBP6, CSAD, ZNF740, RARG, SLC61A1,
ESPL1, PFDN5, ENSG00000288663, MYG1, MYG1-AS1, AAAS, SP1, PRR13, ENSG00000257379, PCBP2, MAP3K12, TARBP2, AC023509.3, ATF7, ATF7-NPFF, CALCOCO1, HOXC13, HOTAIR, ENSG00000251151, ENSG00000273049, HOXC9, HOXC-AS1, ENSG00000273046, LINC02381, SMUG1,
NFE2, COPZ1, ITGA5, PDE1B, NEUROD4, ITGA7, BLOC1S1, ENSG00000258311, RDH5, CD63, CD63-AS1, GDF11, ORMDL2, SARNP, DNAJC14, TMEM198B, PYM1, DGKA, CDK2, PMEL, AC025162.1, RAB5B, SUOX, ERBB3, PA2G4,
RPL41, ZC3H10, ESYT1, AC034102.6, MYL6B, AC073896.4, RNF41, NABP2, ANKRD52, COQ10A, CS, ENSG00000257303, ENSG00000144785, CNPY2, PAN2, STAT2, TIMELESS, SPRYD4, GLS2, ENSG00000285528, BAZ2A, ATP5F1B, PTGES3, NACA, NEMP1,
NAB2, STAT6, LRP1, NXPH4, SHMT2, AC137834.2, COXFA4L2, R3HDM2, R3HDM2-DT, INHBE, GLI1, LOC124902947, DDIT3, LOC128125814, DCTN2, OS9, AGAP2-AS1, TSPAN31, CDK4, METTL1, EEF1AKMT3, ENSG00000257921, CTDSP2, LINC03235, ATP23,
LRIG3, LRIG3-DT, SLC16A7, USP15, MIR6125, MIRLET7IHG, AC048341.2, PPM1H, DPY19L2, SRGAP1, KICS2, ENSG00000243024, XPOT, TBK1, RASSF3, RASSF3-AS1, TBC1D30, GNS, ENSG00000288591, LEMD3, LOC124902953, MSRB3, LINC02454, HMGA2, RPL21P18,
LLPH, LLPH-DT, HELB, CAND1, DYRK2, SAXO6, RAP1B, ENSG00000289173, SLC35E3, MDM2, CPSF6, YEATS4, FRS2, CCT2, MIR3913-1, MIR3913-2, RAB3IP, CNOT2, PRANCR, KCNMB4, ZFC3H1, THAP2, FAABTP, RAB21, ENSG00000236333,
ATXN7L3B, AC025257.1, CAPS2, GLIPR1L2, PHLDA1, ENSG00000257839, NAP1L1, BBS10, OSBPL8, ENSG00000257526, ZDHHC17, CSRP2, AC124784.1, E2F7, SYT1, PAWR, ENSG00000258048, PPP1R12A, PPP1R12A-AS1, LIN7A, METTL25, CCDC59, TMTC2, AC091214.1, SLC6A15,
LRRIQ1, TSPAN19, RLIG1, TMTC3, CEP290, KITLG, LOC105369885, DUSP6, ENSG00000139323, GALNT4, ENSG00000270344, ATP2B1, ATP2B1-AS1, BTG1, ENSG00000245904, NUDT4, ENSG00000257252, UBE2N, SOCS2, SOCS2-AS1, CRADD, PLXNC1, AC073655.3, CEP83, CEP83-DT,
NDUFA12, VEZT, FGD6, LTA4H, CDK17, CFAP54, NEDD1, RNU4-41P, LINC02453, TMPO, TMPO-AS1, SLC25A3, APAF1, IKBIP, ANKS1B, AC078916.1, BLTP3B, BLTP3B-DT, ACTR6, ENSG00000257489, GOLGA2P5, SCYL2, DEPDC4, GAS2L3, UTP20,
ARL1, CHPT1, GNPTAB, DRAM1, WASHC3, NT5DC3, ENSG00000257327, HSP90B1, TTC41P, MIR3652, UQCC6, TDG, ENSG00000288744, GLT8D2, HCFC2, TXNRD1, EID3, CHST11, SLC41A2, NOPCHAP1, ALDH1L2, WASHC4, C12orf75, CKAP4, TCP11L2,
POLR3B, RIC8B, ENSG00000257545, TMEM263, TMEM263-DT, MTERF2, CRY1, AC078929.1, ABTB3, PWP1, ENSG00000258072, CMKLR1, FICD, LINC01498, ISCU, CORO1C, SSH1, SVOP, ENSG00000279630, ALKBH2, UNG, AC007637.1, MVK, MMAB, FAM222A,
GLTP, AC007834.1, GIT2, C12orf76, ENSG00000286220, ENSG00000290863, ATP2A2, ENSG00000289311, ANAPC7, ARPC3, GPN3, FAM216A, VPS29, RAD9B, ENSG00000278993, PPTC7, TCTN1, HVCN1, PPP1CC, PHETA1, LINC02356, SH2B3, ATXN2, ATXN2-AS, ALDH2,
ERP29, TMEM116, NAA25, TRAFD1, HECTD4, PTPN11, OAS1, OAS3, DTX1, DDX54, RITA1, DRC10, TPCN1, SLC8B1, PLBD2, SDS, SDSL, ENSG00000257359, RBM19, TBX3, MED13L, LINC00173, SPRING1, RNFT2, ENSG00000290033,
FBXW8, FBXO21, RFC5, WSB2, VSIG10, PEBP1, TAOK3, SUDS3, LOC124903031, HSPB8, PRKAB1, PRKAB1-AS1, CIT, BICDL1, RAB35, RAB35-AS1, PXN, RNU4-1, COX6A1, ENSG00000111780, DYNLL1, SRSF9, NRAV, COQ5, RNF10,
LOC128071547, POP5, MLEC, UNC119B, ACADS, SPPL3, ENSG00000286493, OASL, ENSG00000279001, P2RX7, P2RX4, CAMKK2, ANAPC5, RNF34, MIR7107, KDM2B, ORAI1, ENSG00000286586, TMEM120B, RHOF, AC084018.1, SETD1B, LINC01089, PSMD9, ENSG00000256950,
AC069503.4, LINC02985, MLXIP, B3GNT4, DIABLO, VPS33A, ENSG00000256861, ZCCHC8, AC127002.2, RSRC2, KNTC1, DENR, HIP1R, VPS37B, ABCB9, OGFOD2, ENSG00000256028, ARL6IP4, PITPNM2, MPHOSPH9, MTRFR, CDK2AP1, SBNO1, SBNO1-AS1, MIR8072,
KMT5A, RILPL2, RILPL1, DDX55, GTF2H3, EIF2B1, TCTN2, ATP6V0A2, LOC105370047, NCOR2, SCARB1, DHX37, AACS, TMEM132C, SLC15A4, ENSG00000279650, STX2, RAN, ULK1, ENSG00000279283, EP400, AC137590.2, EP400P1, NOC4L, DDX51,
AC138466.1, LINC02361, ENSG00000256943, ENSG00000280150, FBRSL1, ENSG00000280287, LRCOL1, ENSG00000280311, PXMP2, POLE, ENSG00000256632, PGAM5, ANKLE2, GOLGA3, CHFR, ENSG00000236617, ZNF84, ZNF84-DT, ZNF140, ZNF891, ZNF10, ENSG00000256825, MPHOSPH8, ZMYM5, AL355001.2,
ZMYM2, GJA3, EEF1AKMT1, LATS2, SAP18, LOC124900339, MIPEPP3, LOC101928764, ZDHHC20, MICU2, ENSG00000234685, ENSG00000262619, SACS, TNFRSF19, MIPEP, PCOTH, SPATA13, ENSG00000273167, PARP4, CPAP, MTMR6, NUP58, AL590787.1, RNF6, AL138966.2,
CDK8, WASF3, USP12, ENSG00000230641, RASL11A, MTIF3, ENSG00000289827, LNX2, ENSG00000186184, GSX1, PAN3, POMP, ENSG00000289569, SLC46A3, SLC7A1, ENSG00000289302, ENSG00000225039, UBE2L5, HMGB1, USPL1, MEDAG, HSPH1, FRY, AL138708.1, BRCA2,
ZAR1L, N4BP2L1, PDS5B, STARD13, AL139383.1, NBEA, DCLK1, CCDC169, CCDC169-SOHLH2, RFXAP, SUPT20H, TRPC4, ENSG00000287477, UFM1, LINC00571, FREM2, PROSER1, NHLRC3, LHFPL6, COG6, ENSG00000215483, MRPS31, SLC25A15, SUGT1P3, WBP4,
KBTBD6, KBTBD6-DT, KBTBD7, MTRF1, NAA16, RGCC, DGKH, AKAP11, DNAJC15, CCDC122, LACC1, ENSG00000226519, SMIM2-AS1, TSC22D1, TSC22D1-AS1, GTF2F2, TPT1, ENSG00000170919, SLC25A30, ENSG00000251015, COG3, ZC3H13, CPB2-AS1, LCP1, LRRC63,
LINC01198, LRCH1, ESD, MED4, RB1, RB1-DT, RCBTB2, AL157813.1, ENSG00000289900, FNDC3A, AL161421.1, CDADC1, ENSG00000288743, CAB39L, SETDB2, PHF11, RCBTB1, EBPL, KPNA3, AL136301.1, SPRYD7, TRIM13, MIR3613, ENSG00000176124, DLEU2,
ENSG00000275559, ENSG00000276089, RNASEH2B, ENSG00000233672, INTS6, INTS6-AS1, MIR4703, WDFY2, DHRS12, ENSG00000231856, ATP7B, ALG11, NEK5, LOC101929657, MRPS31P5, THSD1, VPS36, CKAP2, CKAP2-DT, SUGT1, SUGT1-DT, DIAPH3, PCDH9, BORA, MZT1,
DIS3, PIBF1, KLF5, KLF12, TBC1D4, UCHL3, ENSG00000261553, LMO7, LMO7-AS1, KCTD12, AC000403.1, FBXL3, MYCBP2-AS1, MYCBP2, LOC127898562, EDNRB, OBI1-AS1, OBI1, RBM26, RBM26-AS1, NDFIP2, NDFIP2-AS1, SPRY2, ENSG00000288552, MIR17HG,
GPC5, AL354811.1, TGDS, GPR180, ABCC4, DZIP1, DNAJC3, DNAJC3-DT, UGGT2, RAP2A, AL442067.3, ENSG00000271625, IPO5, ENSG00000260992, TM9SF2, ENSG00000280734, ENSG00000203441, CLYBL, AL137139.2, PCCA, ENSG00000274605, TMTC4, ENSG00000289594, TPP2, TEX30,
ERCC5, EFNB2, ARGLU1, ENSG00000272274, IRS2, RAB20, NAXD, NAXD-AS1, CARS2, ING1, ANKRD10, AL442128.2, ARHGEF7, AL353704.1, TUBGCP3, F10, PCID2, CUL4A, LAMP1, ADPRHL1, DCUN1D2, SLC9D1, TMEM255B, RASA3, CDC16,
UPF3A, CHAMP1, CCNB1IP1, PARP2, AL355075.4, RPPH1, TEP1, OSGEP, APEX1, PIP4P1, PNP, ANG, RNASE4, ENSG00000259171, RNASE2, NDRG2, ZNF219, TMEM253, SUPT16H, LOC107984643, CHD8, TOX4, RAB2B, SALL2, TRDJ1,
TRDD3, TRAJ57, TRAJ56, DAD1, ABHD4, AC243965.2, MRPL52, LRP10, RBM23, ENSG00000237054, PRMT5, PRMT5-DT, HAUS4, MIR4707, AJUBA, ENSG00000258457, ENSG00000259132, ENSG00000280129, PSMB5, CDH24, LOC105370705, ACIN1, C14orf119, SLC7A8, RNF212B,
HOMEZ, BCL2L2, PPP1R3E, BCL2L2-PABPN1, PABPN1, SLC22A17, EFS, ZFHX2, AP1G2, DHRS4, DHRS4-AS1, DHRS4L2, DHRS4L1, CARMIL3, NRL, PCK2, DCAF11, PSME1, EMC9, RNF31, PSME2, ENSG00000259529, IRF9, IPO4, AL136295.17,
TM9SF1, ENSG00000288820, CHMP4A, ENSG00000254692, MDP1, ENSG00000260669, GMPR2, NEDD8, NEDD8-MDP1, TINF2, ENSG00000289979, RABGGTA, AL096870.6, AL096870.8, DHRS1, NOP9, NFATC4, NYNRIN, KHNYN, CBLN3, SDR39U1, ENSG00000258744, NOVA1, NOVA1-DT, PRKD1,
ENSG00000287142, G2E3, SCFD1, AP4S1, STRN3, HECTD1, HEATR5A, HEATR5A-DT, DTD2, ENSG00000203546, ARHGAP5, ENSG00000258655, RNU6-7, AL161665.2, NPAS3, AL161851.2, EGLN3, EAPP, CFL2, BAZ1A-AS1, BAZ1A, SRP54, ENSG00000258704, ENSG00000151327, PPP2R3C,
PRORP, ENSG00000258790, PSMA6, NFKBIA, INSM2, RALGAPA1, BRMS1L, AL162311.3, MBIP, AL132857.1, PAX9, SEC23A, SEC23A-AS1, TRAPPC6B, MIA2, MIA2-AS1, FBXO33, LOC105370460, DORIP1, ENSG00000258633, KLHL28, TOGARAM1, FKBP3, RPL36AL, MGAT2,
DNAAF2, POLE2, KLHDC1, KLHDC2, RN7SL2, AL627171.1, ENSG00000282885, ARF6, VCPKMT, SOS2, MAP4K5, ATL1, NIN, AL133485.3, PYGL, TRIM9, TMX1, FRMD6, ENSG00000258537, RTRAF, NID2, PTGER2, ENSG00000289424, TXNDC16, GPR137C,
ERO1A, PSMC6, STYX, GNPNAT1, GNPNAT1-DT, FERMT2, ENSG00000258503, DDHD1, DDHD1-DT, AL365295.1, BMP4, CDKN3, GMFB, CGRRF1, SAMD4A, GCH1, SOCS4, WDHD1, MAPK1IP1L, LGALS3, DLGAP5, FBXO34, FBXO34-AS1, ATG14, KTN1,
KTN1-AS1, PELI2, AL138995.1, NAA30, ARMH4, ACTR10, PSMA3, TIMM9, KIAA0586, DACT1, DAAM1, GPR135, JKAMP, L3HYPDH, PCNX4, PCNX4-DT, SIX1, MNAT1, TRMT5, SLC38A6, HIF1A, ENSG00000258777, SNAPC1, PPP2R5E, ENSG00000261242,
SYNE2, ESR2, AL161756.1, MTHFD1, ENSG00000234911, AKAP5, ZBTB25, ZBTB1, HSPA2, HSPA2-AS1, PLEKHG3, ENSG00000289290, SPTB, ENSG00000288779, CHURC1-FNTB, CHURC1, MAX, FUT8, ENSG00000276116, GPHN, PALS1, ATP6V1D, EIF2S1, PLEKHH1, PIGH,
ARG2, VTI1B, RDH11, ZFYVE26, RAD51B, LOC107984709, ZFP36L1, ACTN1, ACTN1-DT, DCAF5, SLC39A9, ERH, SUSD6, SRSF5, SMOC1, MED6, MAP3K9, MAP3K9-DT, ENSG00000275630, AC004817.3, SIPA1L1, DPF3, ZFYVE1, RBM25, ENSG00000258813,
PSEN1, ENSG00000252839, ENSG00000258376, ENSG00000133961, AC005280.1, RIOX1, ACOT1, ACOT6, DNAL1, PNMA1, MIR4505, MIDEAS, PTGR2, ENSG00000258653, ZNF410, COQ6, FAM161B, BBOF1, ENTPD5, ALDH6A1, LIN52, ABCD4, AC005479.1, NPC2, ISCA2,
LTBP2, YLPM1, DLST, PGF, EIF2B2, ACYP1, ZC2HC1C, TMED10, AL691403.2, AF111167.1, ENSG00000289340, ENSG00000259687, JDP2, ENSG00000259319, ENSG00000289918, TTLL5, ERG28, IFT43, GPATCH2L, AC016526.4, VASH1, ANGEL1, AC007686.4, IRF2BPL, AC007686.3,
LINC02289, CIPC, ENSG00000259164, POMT2, GSTZ1, SPTLC2, SNW1, SLIRP-OT1, NRXN3, TSHR, GTF2A1, GTF2A1-AS1, SEL1L, FLRT2, FLRT2-AS1, GALC, SPATA7, PTPN21, ZC3H14, EML5, TTC8, FOXN3, FOXN3-AS1, EFCAB11, ENSG00000259053,
NRDE2, ENSG00000275198, CALM1, LINC00642, LINC02317, AL096869.3, RPS6KA5, DGLUCY, PPP4R3A, TC2N, TRIP11, ATXN3, CPSF2, NDUFB1, LGMN, GOLGA5, LYSET, MOAP1, ENSG00000259066, UBR7, GON7, BTBD7, UNC79, OTUB2, DDX24,
IFI27L1, IFI27L2, PPP4R4, DICER1, DICER1-AS1, CLMN, LINC02292, SYNE3, SYNE3-AS1, GLRX5, SNHG10, LOC124903372, ENSG00000259084, C14orf132, ENSG00000258793, ATG2B, GSKIP, AK7, PAPOLA, ENSG00000260806, VRK1, SETD3, CCNK, CYP46A1, YY1,
ENSG00000258982, WARS1, WDR25, AL118558.3, ENSG00000289482, HSP90AA1, WDR20, MOK, ZNF839, CINP, TECPR2, ANKRD9, MIR4309, ENSG00000289862, RCOR1, CDC42BPB, ENSG00000289207, ENSG00000270705, AL161669.3, EIF5, ENSG00000291313, MARK3, CKB, BAG5, COA8,
ENSG00000256500, KLC1, AL049840.5, ZFYVE21, XRCC3, PPP1R13B, PPP1R13B-DT, ATP5MJ, KIF26A, ENSG00000258748, MIR4710, INF2, ADSS1, SIVA1, AKT1, ZBTB42, ENSG00000279140, CEP170B, AHNAK2, CDCA4, LOC124903398, NUDT14, ENSG00000257622, BRF1, PACS2,
TEX22, CRIP2, TEDC1, HERC2P2, NIPA1, NIPA2, CYFIP1, TUBGCP5, SNRPN, ENSG00000214265, SNURF, GABRB3, OCA2, ENSG00000291258, LCIIAR, TJP1, AC022613.2, ARHGAP11B-DT, ARHGAP11B, LINC02352, KLF13, ARHGAP11A, ENSG00000262728, ARHGAP11A-SCG5, GREM1,
FMN1, LOC105370759, AVEN, KATNBL1, EMC4, SLC12A6, LPCAT4, GOLGA8B, AQR, DPH6, DPH6-DT, CDIN1, MEIS2, ENSG00000288808, LINC01852, SPRED1, TSLIG3B, THBS1, GPR176, GPR176-DT, EIF2AK4, SRP14, SRP14-DT, BUB1B, INAFM2,
CCDC9B, KNSTRN, IVD, BAHD1, CHST14, CCDC32, RPUSD2, KNL1, RAD51, RAD51-AS1, RMDN3, GCHFR, DNAJC17, ZFYVE19, RHOV, ENSG00000274798, VPS18, ENSG00000251161, DLL4, CHAC1, INO80, EXD1, CHP1, OIP5-AS1, OIP5,
NUSAP1, RTF1, ITPKA, RPAP1, LOC105370791, MGA, MAPKBP1, EHD4, PLA2G4E-AS1, VPS39, ENSG00000261002, TMEM87A, GANC, ZNF106, SNAP23, HAUS2, LRRC57, ENSG00000285942, STARD9, CDAN1, TTBK2, CCNDBP1, AC068724.1, LOC124903478, MAPDA,
LCMT2, TUBGCP4, ZSCAN29, TP53BP1, MAP1A, PDIA3, CATSPER2P1, SERF2, SERINC4, HYPK, WDR76, FRMD5, GOLM2, ENSG00000289277, CTDSPL2, ENSG00000259595, EIF3J, EIF3J-DT, SPG11, TRIM69, SORD, AC051619.6, SHF, AC051619.8, SLC28A2-AS1,
AC051619.11, BLOC1S6, ENSG00000260170, SQOR, DUT, DUT-AS1, FBN1, FBN1-DT, CEP152, ENSG00000259700, SHC4, EID1, SECISBP2L, GALK2, COPS2, ENSG00000259467, DTWD1, FAM227B, GABPB1, ENSG00000244879, GABPB1-IT1, USP8, TRPM7, LOC128092252, SPPL2A,
AP4E1, ENSG00000273674, TIPE3, GLDN, DMXL2, MAPK6, LEO1, MAPK6-DT, RPS13P8, GNB5, ENSG00000259577, ARPP19, ATOSA, ENSG00000287500, DNAAF4, DNAAF4-CCPG1, PYGO1, ENSG00000285805, PRTG, NEDD4, LINC03065, TCF12, ENSG00000285253, TCF12-DT, CGNL1,
POLR2M, LIPC-AS1, ADAM10, ENSG00000286897, MINDY2, MINDY2-DT, RNF111, CCNB2, GTF2A2, BNIP2, ENSG00000259238, ICE2, RORA-AS1, VPS13C, ENSG00000259251, TPM1, ENSG00000259498, LACTB, RAB8B, APH1B, CA12, AC007950.2, USP3-AS1, HERC1, SNX1,
SNX22, PPIB, CSNK1G1, PCLAF, ENSG00000259316, TRIP4, OAZ2, PIF1, PLEKHO2, ENSG00000249240, ANKDD1A, SPG21, MTFMT, AC013553.3, PDCD7, CLPX, CILP, PARP16, IGDCC3, IGDCC4, DPP8, SLC24A1, INTS14, DENND4A, RAB11A,
TIPIN, MAP2K1, SNAPC5, MIR4512, ZWILCH, RPL4, SMAD6, SMAD3, ENSG00000259347, AAGAB, IQCH, C15orf61, IQCH-AS1, PIAS1, CLN6, ENSG00000260007, FEM1B, ENSG00000260657, CORO2B, ANP32A, GLCE, PAQR5, PAQR5-DT, KIF23, KIF23-AS1,
RPLP1, ENSG00000245750, ENSG00000259215, UACA, LRRC49, LARP6, THSD4, CT62, MYO9A, SENP8, PKM, PARP6, CELF6, ENSG00000273025, ARIH1, ENSG00000261423, BBS4, HIGD2B, ADPGK, ADPGK-AS1, NEO1, NPTN, LOXL1, STOML1, PML,
ISLR, LOC124903523, CCDC33, CYP11A1, ENSG00000261821, AC090826.2, SEMA7A, UBL7, UBL7-DT, ARID3B, ENSG00000275527, AC100835.1, EDC3, CYP1A1, CSK, CPLX3, ULK3, SCAMP2, FAM219B, COX5A, RPP25, PPCDC, ENSG00000260483, COMMD4, NEIL1,
ENSG00000275645, MAN2C1, ENSG00000260274, SIN3A, SNUPN, ENSG00000260235, IMP3, AC105020.6, SNX33, CSPG4, ENSG00000246877, LOC101929408, UBE2Q2, FBXO22, SCAPER, RCN2, TSPAN3, HMG20A, PEAK1, LINGO1, LINGO1-AS2, ENSG00000290666, TBC1D2B, SH2D7, CIB2,
IDH3A, SKIC8, AC090607.5, IREB2, HYKK, PSMA4, CHRNA5, LOC646938, ADAMTS7, MORF4L1, TMED3, MTHFS, AC015871.7, ST20-MTHFS, ENSG00000288604, ZFAND6, FAH, CEMIP, MESD, TLNRD1, ENSG00000277782, CFAP161, IL16, STARD5, LOC105370921,
MEX3B, EFL1, SAXO2, RPS17, ENSG00000278013, ENSG00000284803, CPEB1, ENSG00000260836, CPEB1-AS1, AP3B2, SNHG21, AC105339.6, WHAMM, RAMAC, C15orf40, ENSG00000260608, ENSG00000288850, BTBD1, MIR4515, HDGFL3, SH3GL3, UBE2Q2P1, LINC00933, ZSCAN2, ENSG00000176700,
ENSG00000291159, WDR73, NMB, SEC11A, ZNF592, PDE8A, AC021739.2, KLHL25, DET1, ENSG00000173867, AEN, ISG20, MFGE8, ABHD2, AC013565.3, FANCI, POLG, POLG-DT, RHCG, TICRR, KIF7, WDR93, PEX11A, ANPEP, AP3S2,
ARPIN, ARPIN-AP3S2, SEMA4B, GDPGP1, CIB1, ENSG00000284626, TTLL13, ENSG00000261147, NGRN, ENSG00000275674, ZNF774, IQGAP1, CRTC3, BLM, CRTC3-AS1, MAN2A2, UNC45A, HDDC3, RCCD1, ENSG00000258384, PRC1, VPS33B, VPS33B-DT, AC068831.6, ENSG00000284946,
AC106028.2, AC106028.4, ENSG00000272888, ENSG00000288872, CHD2, MIR3175, RGMA, NR2F2, MIR1469, ENSG00000259275, FAM169BP, ENSG00000259424, IGF1R, TTC23, LRRC28, MEF2A, LYSMD4, ADAMTS17, LINS1, ASB7, AC015712.1, GCAWKR, ALDH1A3-AS1, CHSY1, SELENOS,
SNRPA1, SNRPA1-DT, TM2D3, ENSG00000289028, POLR3K, SNRNP25, RHBDF1, MPG, NPRL3, FAM234A, AXIN1, MRPL28, PGAP6, DECR2, RAB11FIP3, AL023881.1, CAPN15, ENSG00000277142, PIGQ, NHLRC4, ENSG00000282907, RAB40C, METTL26, MCRIP2, WDR90,
ENSG00000228201, RHOT2, STUB1, STUB1-DT, JMJD8, WDR24, METRN, ANTKMT, HAGHL, CCDC78, CIAO3, RPUSD1, CHTF18, LMF1, SOX8, CEROX1, UBE2I, AC120498.9, BAIAP3, TSR3, GNPTG, UNKL, UNKL-AS1, UQCC4, CRAMP1,
IFT140, JPT2, MSRB1, RPS2, ENSG00000255198, ENSG00000255513, SNORA78, TBL3, ENSG00000277602, GFER, NTHL1, TSC2, PKD1, MIR3180-5, RAB26, TRAF7, SNORD60, SNHG19, ENSG00000281010, MLST8, PGP, E4F1, DNASE1L2, AC009065.1, ECI1,
RNPS1, ENSG00000260778, ABCA3, ABCA17P, CCNF, TEDC2, ENSG00000260874, TEDC2-AS1, TBC1D24, ATP6V0C, ENSG00000259784, AMDHD2, CEMP1, MIR3178, PDPK1, ENSG00000215154, LOC652276, ENSG00000260565, KCTD5, ENSG00000279901, PRSS27, ELOB, AC092117.1, LOC101929566, FLYWCH2,
ENSG00000289222, FLYWCH1, PAQR4, PKMYT1, ENSG00000289281, HCFC1R1, THOC6, LOC124900372, ZSCAN10, LOC124903629, ZNF205, ZNF213, ZNF213-AS1, ZNF200, LINC00921, ENSG00000290183, ZNF263, TIGD7, ZNF75A, AC025283.2, ZNF174, ZSCAN32, NAA60, ZNF597, IFT38,
SLX4, TRAP1, CREBBP, ADCY9, LOC105371062, LINC01569, ENSG00000288935, GLIS2, GLIS2-AS1, PAM16, CORO7-PAM16, CORO7, HMOX2, NMRAL1, CDIP1, NUDT16L1, DNAAF8, ANKS3, ZNF500, ENSG00000285952, ROGDI, UBN1, GLYR1, SEC14L5, EEF2KMT,
AC026458.2, METTL22, ABAT, ENSG00000140650, TMEM186, CARHSP1, CARHSP1-DT, HAPSTR1, ATF7IP2, EMP2, NUBP1, ENSG00000289073, DEXI, SOCS1, RMI2, LOC105371083, LITAF, SNN, TXNDC11, ZC3H7A, AC010654.1, RSL1D1, ENSG00000263307, GSPT1, SNX29,
NPIPB2, CPPED1, MRTFB, MIR193B, PARN, PDXDC1, NTAN1, RRN3, ENSG00000260735, PKD1P6, AC126763.1, MIR3180-4, NDE1, MARF1, MIR484, CEP20, ABCC1, AC009152.6, XYLT1, RPS15A, ARL6IP1, ENSG00000260342, SMG1, ENSG00000260352, COQ7,
COQ7-DT, ENSG00000260430, ITPRIPL2, ENSG00000261427, SYT17, GDE1, GPRC5B, THUMPD1, ACSM3, REXO5, ERI2, DCUN1D3, LYRM1, LDAF1, DNAH3, CRYM, ABCA15P, ENSG00000283421, SMG1P3, ENSG00000291073, ENSG00000258186, METTL9, UQCRC2, AC092119.2, MOSMO,
AC092119.3, EEF2K, POLR3E, CDR2, CDR2-DT, SMG1P1, RRN3P3, ENSG00000291060, USP31, COG7, LOC124903667, GGA2, UBFD1, EARS2, RBBP6, ARHGAP17, ENSG00000262587, LCMT1P1, LINC02175, AC133552.5, LCMT1, LCMT1-AS1, ZKSCAN2, ZKSCAN2-DT, KDM8,
NSMCE1, NSMCE1-DT, IL4R, AC106739.1, KATNIP, GTF3C1, XPO6, CLN3, ENSG00000261832, ATXN2L, AC145285.6, SH2B1, TUFM, ATP2A1, ATP2A1-AS1, RABEP2, NFATC2IP, SPNS1, ENSG00000261067, ENSG00000198106, ENSG00000289029, ENSG00000205534, SLC7A5P1, ENSG00000288632, QPRT,
KIF22, MAZ, AC009133.4, AC009133.2, ENSG00000280607, PRRT2, ENSG00000238045, ENSG00000280893, PAGR1, MVP, SEZ6L2, ASPHD1, KCTD13, ENSG00000247735, TMEM219, TAOK2, HIRIP3, INO80E, LOC112694756, ALDOA, AC093512.1, PPP4C, YPEL3, YPEL3-DT, GDPD3,
MAPK3, CORO1A, SMG1P5, TBC1D10B, ZNF48, ZNF771, DCTPP1, SEPHS2, ITGAL, ZNF768, ENSG00000278922, ZNF747, ZNF747-DT, ENSG00000261459, ZNF764, ZNF785, AC093249.2, ZNF689, ENSG00000289491, ENSG00000288983, PRR14, FBRS, ENSG00000260899, TMEM265, PHKG2,
RNF40, CFAP119, ENSG00000280211, MIR762HG, MIR4519, CTF1, FBXL19, FBXL19-AS1, HSD3B7, STX4, ZNF668, AC135050.4, ZNF646, VKORC1, ENSG00000255439, BCKDK, KAT8, AC135050.5, FUS, PYCARD, PYCARD-AS1, COX6A2, AC026471.5, ZNF843, AC026471.4,
ARMC5, AC026471.1, TGFB1I1, ENSG00000280132, AC026471.3, RUSF1, RUSF1-DT, AC074050.2, CLUHP3, KRABD5, ZNF267, SHCBP1, VPS35, ORC6, ENSG00000260782, HDIP1, GPT2, DNAJA2, DNAJA2-DT, PHKB, ITFG1, LONP2, SIAH1, LOC105371240, ZNF423,
CNEP1R1, HEATR3, ENSG00000259843, TENT4B, BRD7, AC007493.2, NKD1, CYLD, CYLD-AS1, MIR3181, SALL1, LOC105371256, CHD9NB, CHD9, AKTIP, RPGRIP1L, FTO, IRX3, ENSG00000245694, MMP2, LPCAT2, CES1, OGFOD1, NUDT21, BBS2,
MT2A, MT1A, ENSG00000205361, ENSG00000291095, MT1F, MT1X, ENSG00000259827, NUP93, NUP93-DT, HERPUD1, NLRC5, RSPRY1, PSME3IP1, ARL2BP, CIAPIN1, COQ9, DOK4, CCDC102A, KATNB1, ENSG00000288753, KIFC3, USB1, ZNF319, MMP15, CFAP20,
ENSG00000260927, CSNK2A2, CFAP263, NDRG4, SETD6, ENSG00000289004, CNOT1, AC022164.1, ENSG00000260851, TK2, CKLF, CKLF-CMTM1, CMTM3, CMTM4, DYNC1LI2, DYNC1LI2-DT, PDP2, CIAO2B, CES2, CES4A, ENSG00000289415, PHAF1, B3GNT9, HSF4, NOL3,
MATCAP1, FBXL9P, TMEM208, FHOD1, PLEKHG4, TPPP3, ZDHHC1, HSD11B2, AC009061.1, ATP6V0D1, ATP6V0D1-DT, RIPOR1, CTCF, LOC100505942, ACD, PARD6A, GFOD2, TSNAXIP1, RANBP10, CENPT, THAP11, NUTF2, EDC4, NRN1L, PSKH1,
PSMB10, ENSG00000261884, LCAT, SLC12A4, DPEP2, NFATC3, AC020978.4, PLA2G15, SLC7A6OS, PRMT7, SMPD3, AC099521.3, ZFP90, TANGO6, HAS3, UTP4, CHTF8, DERPC, SNTB2, VPS4A, PDF, TERF2, CYB5B, NQO1, NQO1-DT,
NOB1, WWP2, PDXDC2P-NPIPB14P, PDXDC2P, ENSG00000290709, PDPR, AARS1, DDX19B, DDX19A, DDX19A-DT, ST3GAL2, IL34, MTSS2, ENSG00000260156, VAC14, CMTR2, LOC102723786, CALB2, ZNF19, PHLPP2, AC009097.4, ATXN1L, ZNF821, IST1, DHODH,
DHX38, TXNL4B, ZFHX3-AS1, LINC01572, PSMD7, PSMD7-DT, AC009053.2, PDPR2P, GLG1, RFWD3, TMPOP2, WDR59, ZNRF1, LDHD, ZFP1, ENSG00000280152, BCAR1, CFDP1, AC009163.7, TMEM170A, ENSG00000261717, ENSG00000291051, TMEM231, GABARAPL2, ADAT1,
KARS1, ENSG00000166848, MON1B, VAT1L, WWOX, WWOX-AS2, LINC01229, MAFTRR, CMC2, CENPN, ENSG00000286221, C16orf46, ENSG00000245059, GCSH, ENSG00000260643, ENSG00000284512, PKD1L2, GAN, ENSG00000289067, CMIP, ENSG00000279681, MPHOSPH6, ENSG00000261029, HSBP1, CDH13-AS2,
ENSG00000288849, MLYCD, OSGIN1, MBTPS1, ENSG00000260018, HSDL1, DNAAF1, TAF1C, MEAK7, COTL1, KLHL36, CRISPLD2, AC025280.2, KIAA0513, ENSG00000289551, LINC02139, MIR5093, GSE1, GINS2, CLMB, IRF8, FOXF1, FENDRR, MTHFSD, FLJ30679,
FOXC2, C16orf95, C16orf95-DT, FBXO31, MAP1LC3B, ZCCHC14, ZCCHC14-DT, KLHDC4, SLC7A5, BANP, ZFPM1, ZC3H18, ENSG00000289151, CYBA, MVD, SNAI3-AS1, SNAI3, PIEZO1, CDT1, APRT, GALNS, TRAPPC2L, LOC101927793, CDH15, ZNF778,
ZNF778-DT, ANKRD11, ENSG00000197912, CPNE7, CHMP1A, SPATA33, CDK10, LINC02166, VPS9D1-AS1, VPS9D1, ZNF276, FANCA, TCF25, MC1R, TUBB3, AC092143.2, DEF8, CENPBD1P, AFG3L1P, DRC4, URAHP, PRDM7, VPS53, TLCD3A, GEMIN4,
DBIL5P, GLOD4, MRM3, AC087392.5, NXN, TIMM22, ABR, AC144836.1, YWHAE, CRK, MYO1C, INPP5K, PITPNA-AS1, PITPNA, SLC43A2, RILP, PRPF8, AC130343.2, WDR81, MIR22HG, RPA1, SMYD4, RTN4RL1, DPH1, OVCA2,
AC090617.10, MIR212, MIR132, ENSG00000279340, TSR1, ENSG00000289388, METTL16, PAFAH1B1, CLUH, AC005696.1, CCDC92B, RAP1GAP2, CTNS, SHPK, ENSG00000262304, EMC6, TAX1BP3, HASPIN, NCBP3, CAMKK1, CYB5D2, ANKFY1, UBE2G1, MYBBP1A, PELP1,
PELP1-DT, ARRB2, MED11, AC091153.4, ZMYND15, CXCL16, PSMB6, MINK1, C17orf107, PFN1, SPAG7, AC004771.4, CAMTA2, AC004771.3, KIF1C, INCA1, ZFP3, ZFP3-DT, ZNF232, ZNF232-AS1, ZNF594, ZNF594-DT, RABEP1, NUP88, RPAIN,
C1QBP, DHX33, ENSG00000262099, DERL2, MIS12, SMIM48, NLRP1, PIMREG, TXNDC17, KIAA0753, LOC122526780, MED31, C17orf100, BACC1, BCL6B, SLC16A13, SLC16A11, DLG4, ACADVL, DVL2, GABARAP, ENSG00000279641, ELP5, CTDNEP1, ENSG00000262302,
SLC2A4, YBX2, EIF5A, NEURL4, ENSG00000224647, KCTD11, TNK1, PLSCR3, NLGN2, TMEM256, ENSG00000262481, TMEM102, FGF11, CHRNB1, ZBTB4, ENSG00000181222, TNFSF13, AC016876.3, SENP3, EIF4A1, ENSG00000264772, MPDU1, MPDU1-AS1, FXR2, SHBG,
SAT2, ATP1B2, WRAP53, EFNB3, DNAH2, KDM6B, CYB5D1, NAA38, ENSG00000280046, RNF227, KCNAB3, ENSG00000262730, CNTROB, TRAPPC1, ENSG00000279174, PER1, VAMP2, ENSG00000263620, SNORD118, TMEM107, ENSG00000266824, BORCS6, AURKB, LINC00324, PFAS,
RANGRF, KRABD2, AC135178.4, RPL26, ENSG00000263809, ENSG00000288750, NDEL1, MYH10, NTN1, AC027045.2, GAS7, SCO1, ADPRM, TMEM220, TMEM220-AS1, ENSG00000285220, AC015908.2, ENSG00000289964, DNAH9, ZNF18, ENSG00000289910, MAP2K4, RPL21P122, MYOCD, ELAC2,
HS3ST3A1, COX10, COX10-DT, HS3ST3B1, PMP22, TEKT3, TVP23C, TVP23C-CDRT4, ZNF286A, ENSG00000255104, TTC19, ZSWIM7, NCOR1, UBB, SNHG29, ENSG00000277108, ZNF287, ZNF624, AC098850.2, MPRIP, AC104024.4, PLD6, FLCN, ENSG00000264187, COPS3,
NT5M, MED9, RASD1, PEMT, AC020558.1, SMCR5, DRC3, TOM1L2, GID4, ATPAF2, DRG2, MYO15A, ALKBH5, LLGL1, MIEF2, SMCR8, TOP3A, SHMT1, LINC02076, TVP23B, PRPSAP2, SACK1G, EPN2, B9D1, AC124066.1,
MAPK7, ALDH3A2, AC015726.1, AKAP10, SPECC1, ENSG00000265916, USP22, DHRS7B, TMEM11, TMEM11-DT, NATD1, ENSG00000289453, MAP2K3, AC068418.1, LINC02693, WSB1, MIR4522, LINC03146, LYRM9, ENSG00000266202, PYY2, TMEM97, TNFAIP1, IFT20, POLDIP2,
VMA12, ENSG00000258924, SARM1, SLC46A1, AC015917.2, UNC119, PIGS, ALDOC, SPAG5, ENSG00000227543, BLTP2, PROCA1, RPL23A, SNORD42B, NEK8, TRAF4, AC010761.2, FAM222B, ERAL1, FLOT2, AC024267.6, DHRS13, ENSG00000263709, NUFIP2, TAOK1,
AC068025.1, MIR4523, ABHD15, GIT1, AC104564.4, CORO6, AC104564.2, ENSG00000263370, AC104564.5, SSH2, AC023389.1, EFCAB5, CPD, AC005562.1, ENSG00000248121, ENSG00000290395, ENSG00000264538, ENSG00000290928, CRLF3, ATAD5, TEFM, RNF135, AC138207.4, ENSG00000264148, ENSG00000266865,
LOC107984974, NF1, MIR4733HG, MIR4733, RAB11FIP4, ENSG00000278977, MIR193A, AC003101.2, UTP6, SUZ12, LRRC37B, ENSG00000264300, ENSG00000277511, ZNF207, MIR632, PSMD11, AC079336.1, AC079336.4, ENSG00000279781, MYO1D, MYO1D-DT, CCL2, LIG3, RFFL, RAD51D,
NLE1, SLFN5, AC022916.1, ENSG00000289211, SLFN11, ENSG00000267321, PEX12, AP2B1, MMP28, TAF15, AC015849.2, RDM1, AC243829.1, LOC105371749, ZNHIT3, PIGW, MYO19, GGNBP2, MRM1, AATF, ACACA, TADA2A, DUSP14, SYNRG, AC243585.2,
AC243571.2, DDX52, NPEPPSP1, MRPL45, SOCS7, LOC101929494, ARHGAP23, EPOP, AC006449.2, CISD3, PCGF2, LOC100287808, PSMB3, PIP4K2B, CWC25, MIR4727, LASP1, FBXO47, RDM1P5, CACNB1, STAC2, FBXL20, AC005288.1, PPP1R1B, STARD3,
ERBB2, MIEN1, GRB7, ORMDL3, LRRC3C, AC090844.2, GSDMA, MED24, MSL1, CASC3, RAPGEFL1, WIPF2, CDC6, RARA, ENSG00000287644, TOP2A, IGFBP4, ENSG00000279775, SMARCE1, AC073508.3, ENSG00000264488, KRT23, ENSG00000278954, EIF1, JUP,
P3H4, FKBP10, NT5C3B, ACLY, ODAD4, CNP, NKIRAS2, DNAJC7, DHX58, RAB5C, ENSG00000267261, ENSG00000267658, KCNH4, GHDC, STAT5B, STAT5A, STAT3, CAVIN1, ATP6V0A1, NAGLU, ENSG00000266929, HSD17B1-AS1, COASY, MLX, PSMC3IP

Transcription factor: KLF11 (KLF transcription factor 11)
